Organism: Mus musculus
Source: miEAA, miRWalk GO mature

microRNAs (14):
- mmu-let-7b-5p
- mmu-miR-136-5p
- mmu-miR-149-5p
- mmu-miR-15a-5p
- mmu-miR-16-5p
- mmu-miR-19b-3p
- mmu-miR-297a-5p
- mmu-miR-30e-5p
- mmu-miR-324-3p
- mmu-miR-362-5p
- mmu-miR-425-5p
- mmu-miR-541-5p
- mmu-miR-758-3p
- mmu-miR-9-5p

microRNA set: GO0005328 neurotransmitter:sodium symporter activity
